# response to zinc ion

Organism: Macaca mulatta
Source: Gene Ontology annotations
Aspect: biological process
Evidence codes: IBA biological aspect of ancestor; IEA electronic annotation; ISS sequence or structural similarity

Any process that results in a change in state or activity of a cell or an organism (in terms of movement, secretion, enzyme production, gene expression, etc.) as a result of a zinc ion stimulus.

Genes annotated directly (1):
- CRIP1 (cysteine rich protein 1): involved in, IEA; ISS

Genes annotated directly: involved in, IEA (4):
- HAAO (3-hydroxyanthranilate 3,4-dioxygenase)
- ZACN (zinc activated ion channel)
- PAM (peptidylglycine alpha-amidating monooxygenase)
- HVCN1 (hydrogen voltage gated channel 1)

Genes annotated directly: involved in, IBA (4):
SLC30A2, SLC30A3, SLC30A4, SLC30A8

Further genes annotated to more specific terms (20):
- MT1G
- SLC30A10 (solute carrier family 30 member 10)
- ZNF658 (zinc finger protein 658)
- LOC708874 (metallothionein 1 -like)
- MT2A (metallothionein 2A)
- MT1F
- MT1E (metallothionein 1E)
- LOC709712 (metallothionein 1H-like)
- MT1X (metallothionein 1X)
- MT4 (metallothionein 4)
- LOC709619 (metallothionein 1-like)
- GLRA1 (glycine receptor alpha 1)
- A0A5F8A118
- LOC709451 (metallothionein 1-like)
- MTF1 (metal regulatory transcription factor 1)
- LOC709273 (metallothionein 1A-like)
- MT3 (metallothionein 3)
- GLRA2 (glycine receptor alpha 2)
- A0A5F8A269
- SLC30A1 (solute carrier family 30 member 1)

Identifier: GO:0010043
Synonyms: response to zinc
Parent terms: is a response to metal ion
Child terms with annotated genes: cellular response to zinc ion (19); stress response to zinc ion (2)
